CDK5/Cdk5
Mus musculus, PTMsigDB

Category: kinase substrate sites curated by PhosphoSitePlus

Substrates and sites (42):
- Nes (nestin): T1554
- Dcx (doublecortin): S287; S339; S297; T289; S332; T326; S28
- Ctnnd2 (catenin delta 2): S357; S300
- Ezr (ezrin): T235
- O88643: T212
- Mapt (microtubule-associated protein tau): S688; T497; S494; S491
- Esyt1 (extended synaptotagmin-like protein 1): S314
- Ppp1r9b (protein phosphatase 1, regulatory subunit 9B): S17
- Rab3il1 (RAB3A interacting protein (rabin3)-like 1): S169; S180
- Rasgrf1 (RAS protein-specific guanine nucleotide-releasing factor 1): S737
- Cacna1c (calcium channel, voltage-dependent, L type, alpha 1C subunit): S783
- Cdk16 (cyclin dependent kinase 16): S95
- Stub1 (STIP1 homology and U-Box containing protein 1): S20
- Syngap1 (synaptic Ras GTPase activating protein 1 homolog (rat)): S857; S817; S788; S743; T790
- Sntb2 (syntrophin, basic 2): S75
- Cdkn1b (cyclin dependent kinase inhibitor 1B): S10; T187
- Th (tyrosine hydroxylase): S31
- Ptk2 (PTK2 protein tyrosine kinase 2): S732
- Grin2b (glutamate receptor, ionotropic, NMDA2B (epsilon 2)): S1116
- Dab1 (disabled 1): S481; T470; T385; S515; T484; S491; T476; S550; S400; S246; S524
- Apex1 (apurinic/apyrimidinic endonuclease 1): T232
- Cask (calcium/calmodulin dependent serine protein kinase): S51; S395
- Camkv (CaM kinase-like vesicle-associated): T345
- Stk24 (serine/threonine kinase 24): S79
- P53349: T280
- Rhoq (ras homolog family member Q): T189
- Stat3 (signal transducer and activator of transcription 3): S727
- XP_001480843: S17
- Aatk (apoptosis-associated tyrosine kinase): S34
- Axin1 (axin 1): T480
- Map2k1 (mitogen-activated protein kinase kinase 1): T286
- Bcl2 (B cell leukemia/lymphoma 2): S70
- Ntrk2 (neurotrophic tyrosine kinase, receptor, type 2): S478
- Prdx2 (peroxiredoxin 2): T89
- Vim (vimentin): S56
- Stmn1 (stathmin 1): S38
- Ppp1r1b (protein phosphatase 1, regulatory inhibitor subunit 1B): T75
- P42859: S1179; S1159
- Coro1a (coronin, actin binding protein 1A): T418
- Pik3c3 (phosphatidylinositol 3-kinase catalytic subunit type 3): T159
- Gja1 (gap junction protein, alpha 1): S282; S279
- Ppp1r1a (protein phosphatase 1, regulatory inhibitor subunit 1A): S67
